# clathrin coat of coated pit

Organism: Mus musculus
Source: Gene Ontology annotations
Aspect: cellular component
Evidence codes: IBA biological aspect of ancestor; IDA direct assay; IEA electronic annotation; ISO sequence orthology; ISS sequence or structural similarity

The coat found on coated pits and the coated vesicles derived from coated pits; comprises clathrin and the AP-2 adaptor complex.

Genes annotated directly (8):
- Clta (clathrin light chain A): part of, IEA
- Cltb (clathrin light chain B): part of, IEA
- Cltc (clathrin heavy chain): part of, IEA
- Synj1 (synaptojanin 1): part of, ISS (part of retina); ISO
- Eps15 (EGFR pathway substrate 15): part of, IDA (part of fibroblast) PMID:18434600; IBA; IEA
- Picalm (phosphatidylinositol binding clathrin assembly protein): part of, ISO
- Dab2 (disabled 2, mitogen-responsive phosphoprotein): part of, IDA PMID:11247302
- Eps15l1 (EGFR pathway substrate 15-like 1): part of, IDA (part of fibroblast) PMID:18434600; IBA; IEA

Further genes annotated to more specific terms (12):
- Ap2a1 (adaptor-related protein complex 2, alpha 1 subunit)
- Ap2a2 (adaptor-related protein complex 2, alpha 2 subunit)
- Ap2b1 (adaptor-related protein complex 2, beta 1 subunit)
- Ap2m1 (adaptor-related protein complex 2, mu 1 subunit)
- Ap2s1 (adaptor-related protein complex 2, sigma 1 subunit)
- Btbd8 (BTB domain containing 8)
- Sgip1 (SH3-domain GRB2-like (endophilin) interacting protein 1)
- Slc18a3 (solute carrier family 18 (vesicular monoamine), member 3)
- Snap91 (synaptosomal-associated protein 91)
- Ston1 (stonin 1)
- Ston2 (stonin 2)
- Tbc1d5 (TBC1 domain family, member 5)

Identifier: GO:0030132
Parent terms: is a clathrin coat; is a plasma membrane protein complex; part of clathrin-coated pit
Child terms with annotated genes: AP-2 adaptor complex (13)
